Sox3 (SRY (sex determining region Y)-box 3)
Mus musculus, TransmiR v3, ChIP-seq

Level 1: binding at a predicted promoter (10):
mmu-mir-124-2 mmu-mir-219a-1 mmu-mir-219c mmu-mir-3074-2 mmu-mir-5621 mmu-mir-6236 mmu-mir-6241 mmu-mir-7656 mmu-mir-92b mmu-mir-9768

Level 2: binding at a promoter supported by high-throughput data (1):
mmu-mir-219a-2
